Gene list: MDAMB231
Species: Homo sapiens
Database: Harmonizome dataset DepMap CRISPR Gene Dependency
Link: https://depmap.org/portal/cell_line/ACH-000768
Set type: cell line
Association: gene-cell line associations by sensitivity of cell line to gene knockdown
Measurement: relative cell proliferation

Genes (184):
ARMC12, OR5AC2, SLC16A3, OAS1, OR7A5, AP2B1, CHAT, RAP1A, RAB3GAP1, EVA1A, OR7C1, OR6Q1, TDRD12, VTCN1, NPR2, FITM2, TMEM98, CWC27, OR10H3, ZNF226, TPM2, CCL27, VWA3B, CNGA3, LCT,
LRFN2, MKRN3, ZEB1, HIPK4, ZAP70, HAO2, LCE3D, OR1M1, ARL15, OR5K3, LCE2D, LNP1, REG4, GRB10, RFLNA, IGFL2, ARHGAP15, NID2, MAP3K19, MPP2, MOS, HEPACAM2, ZNF443, RPRM, STMN2,
NANS, OR52B2, NMU, CMAS, PLVAP, RAB18, RBBP7, TP53BP1, RAB42, SPARCL1, PAK4, TMEM26, PLEKHF1, MARCO, UBL4B, CALN1, CHRNA6, TREML1, BCAP31, PLPPR4, FCHO2, COMP, OR13C4, PROS1, LRRC18,
NEXMIF, GNPNAT1, PRSS3, PTGER2, SLC4A1, C9orf152, ABCD4, SLC12A1, B3GNT8, SYNE2, CYP8B1, TBC1D20, SFRP1, FTMT, MYO3B, RHOC, PLPP1, ITGA11, GNAQ, DSTN, HVCN1, SHLD1, IL12RB1, RP1, TMEM174,
DLEU7, MTR, ACTBL2, C1QTNF6, SLC22A9, OR7G3, PLP1, BCAR3, TIAL1, MAP1LC3B2, COL15A1, GPT2, AMER2, MBD5, SHISAL2B, PIGU, PRSS50, HBS1L, VPS37C, PEA15, SLC7A10, POLN, MTHFD2, GPR17, IL31RA,
ELMO2, RNF183, DUSP29, PRADC1, TSHB, ZNF285, BRME1, NHLH2, ITGAD, OR13F1, PRSS36, PHC1, PRKACG, ZNF225, GOT2, UBB, HAPLN1, TMEM252, NTS, PCDH15, NOS2, SEPTIN10, ZNF273, CCIN, UBE2G2,
CHCHD5, CD2, TCHHL1, CCNO, CCL26, RYR1, KCND3, ALCAM, PRSS53, FXYD4, FCRLA, RORB, SLC22A25, CDK5RAP3, CRIP3, C1orf162, VPS50, SCGB1A1, MTMR3, ZKSCAN7, KRTDAP, TMEFF2, CYB5R5, OR7G2, USP1,
CARTPT, SMS, SIAH1, STX7, ZNF536, TMEM233, INKA2, FMNL1, KGD4
